Set: excretory duct cell(WBbt:0004540)
Species: Caenorhabditis elegans
Database: WormEnrichr library Anatomic Associations WormBase 2018
Set type: genes associated with an anatomical structure

Genes (17):
daf-14 fmo-4 let-653 paqr-3 nhr-85 nhr-25 B0303.11 npr-1 K05B2.2 mua-3 ces-2 lpr-1 lin-48 egg-6 sta-2 atf-2 let-4
